Organism: Homo sapiens
Source: Probes & Drugs

Targets (5):
- ALDH1A1 (aldehyde dehydrogenase 1 family member A1): biochemical pActivity 4.4
- HSD17B10 (hydroxysteroid 17-beta dehydrogenase 10): biochemical pActivity 4.6
- KDM4E (lysine demethylase 4E): biochemical pActivity 4.45
- NPSR1 (neuropeptide S receptor 1): biochemical pActivity 5.0
- TSHR (thyroid stimulating hormone receptor): biochemical pActivity 4.8

Compound: WAY-646943
